Organism: Homo sapiens
Source: GenCC gene-disease validity submissions

Genes (1):
- MYL2 (myosin light chain 2): strong (autosomal dominant, Labcorp Genetics (formerly Invitae)) PMID:11102452 PMID:12668451; definitive (autosomal dominant, G2P) PMID:8673105 PMID:9535554

Disease: hypertrophic cardiomyopathy 10
Identifier: MONDO:0012112
